Organism: Homo sapiens
Source: miEAA, miRWalk Diseases mature

microRNAs (1):
- hsa-miR-140-5p

microRNA set: Congenital Abnormalities
